GO term: regulation of nucleus size
Species: Drosophila melanogaster
Database: Gene Ontology annotations
Description: Any process that modulates the size of the nucleus.
Identifier: GO:0097298
Synonyms: regulation of nuclear size; regulation of nuclear volume
Parent terms: is a regulation of cellular component size
Aspect: biological process
Evidence codes: IMP mutant phenotype

Genes annotated directly (2):
- Nup62 (Nucleoporin 62kD): involved in, IMP PMID:26341556
- Nup93-1 (Nucleoporin 93kD-1): involved in, IMP PMID:26341556
